Organism: Homo sapiens
Source: miEAA, miRPathDB GO Biological process mature

microRNAs (9):
- hsa-miR-126-3p
- hsa-miR-130a-3p
- hsa-miR-138-5p
- hsa-miR-184
- hsa-miR-196b-5p
- hsa-miR-206
- hsa-miR-22-3p
- hsa-miR-27a-5p
- hsa-miR-33a-5p

microRNA set: regulation of fatty acid oxidation
